# LINC02456

Organism: Homo sapiens
Source: Enrichr library lncHUB lncRNA Co-Expression
Set type: genes whose expression correlates most with the named gene across public RNA-seq samples
Resource: https://amp.pharm.mssm.edu/lnchub/

Genes (100):
- ARID3B (AT-rich interaction domain 3B)
- ATXN3L (ataxin 3 like)
- C19orf84 (chromosome 19 open reading frame 84)
- CATSPERT (catsper channel auxiliary subunit tau)
- CCDC77 (coiled-coil domain containing 77)
- CDC25A (cell division cycle 25A)
- CDCA3 (cell division cycle associated 3)
- CENPA (centromere protein A)
- CHEK2 (checkpoint kinase 2)
- COX7B2 (cytochrome c oxidase subunit 7B2)
- CSAG1 (chondrosarcoma associated gene 1)
- CSAG2 (CSAG family member 2)
- CSAG3 (CSAG family member 3)
- CTAG2 (cancer/testis antigen 2)
- DDX47 (DEAD-box helicase 47)
- DDX53 (DEAD-box helicase 53)
- DND1 (DND microRNA-mediated repression inhibitor 1)
- DPPA4 (developmental pluripotency associated 4)
- EIF2B1 (eukaryotic translation initiation factor 2B subunit alpha)
- ERCC6L (ERCC excision repair 6 like DNA helicase)
- FRAT2 (FRAT regulator of Wnt signaling pathway 2)
- GSTO1 (glutathione S-transferase omega 1)
- GTSF1 (gametocyte specific factor 1)
- HJURP (Holliday junction recognition protein)
- HUS1 (HUS1 checkpoint clamp component)
- HYAL4 (hyaluronidase 4)
- IGF2BP1 (insulin like growth factor 2 mRNA binding protein 1)
- KTI12 (KTI12 chromatin associated homolog)
- LIN28B (lin-28 RNA binding posttranscriptional regulator B)
- LRRC69 (leucine rich repeat containing 69)
- MAGEA12 (MAGE family member A12)
- MAGEA2 (MAGE family member A2)
- MAGEA2B (MAGE family member A2B)
- MAGEA3 (MAGE family member A3)
- MAGEA6 (MAGE family member A6)
- MAGEB2 (MAGE family member B2)
- MAGEB6 (MAGE family member B6)
- MAGEC1 (MAGE family member C1)
- MAGEC2 (MAGE family member C2)
- MAGOHB (mago homolog B, exon junction complex subunit)
- MALSU1 (mitochondrial assembly of ribosomal large subunit 1)
- MIX23 (mitochondrial matrix import factor 23)
- MRS2 (magnesium transporter MRS2)
- MSTO1 (misato mitochondrial distribution and morphology regulator 1)
- MYBL2 (MYB proto-oncogene like 2)
- NAA11 (N-alpha-acetyltransferase 11, NatA catalytic subunit)
- NANOG (Nanog homeobox)
- NDUFAF7 (NADH:ubiquinone oxidoreductase complex assembly factor 7)
- NOP2 (NOP2 nucleolar protein)
- OIP5 (Opa interacting protein 5)
- OR52E4 (olfactory receptor family 52 subfamily E member 4)
- OR52E5 (olfactory receptor family 52 subfamily E member 5)
- OR52E6 (olfactory receptor family 52 subfamily E member 6)
- OR52E8 (olfactory receptor family 52 subfamily E member 8)
- OR52L1 (olfactory receptor family 52 subfamily L member 1)
- OR56A5 (olfactory receptor family 56 subfamily A member 5)
- OR56B4 (olfactory receptor family 56 subfamily B member 4)
- OR8G5 (olfactory receptor family 8 subfamily G member 5)
- ORC6 (origin recognition complex subunit 6)
- PAGE2 (PAGE family member 2)
- PAGE2B (PAGE family member 2B)
- PAGE5 (PAGE family member 5)
- PCGF6 (polycomb group ring finger 6)
- PHC1 (polyhomeotic homolog 1)
- PIF1 (PIF1 5'-to-3' DNA helicase)
- POLR2D (RNA polymerase II subunit D)
- POU5F1 (POU class 5 homeobox 1)
- POU5F1B (POU class 5 homeobox 1B)
- PPP4R3C (protein phosphatase 4 regulatory subunit 3C)
- SALL4 (spalt like transcription factor 4)
- SLC25A13 (solute carrier family 25 member 13)
- SLC38A9 (solute carrier family 38 member 9)
- SNRPC (small nuclear ribonucleoprotein polypeptide C)
- TAF5 (TATA-box binding protein associated factor 5)
- TEAD4 (TEA domain transcription factor 4)
- TET1 (tet methylcytosine dioxygenase 1)
- THOC5 (THO complex subunit 5)
- TIMM8A (translocase of inner mitochondrial membrane 8A)
- TPTE (transmembrane phosphatase with tensin homology)
- TRIAP1 (TP53 regulated inhibitor of apoptosis 1)
- TRIM60 (tripartite motif containing 60)
- TRIM71 (tripartite motif containing 71)
- TRIML2 (tripartite motif family like 2)
- TROAP (trophinin associated protein)
- TSACC (TSSK6 activating cochaperone)
- UTF1 (undifferentiated embryonic cell transcription factor 1)
- UTP6 (UTP6 small subunit processome component)
- VRTN (vertebrae development associated)
- WDCP (WD repeat and coiled coil containing)
- WDHD1 (WD repeat and HMG-box DNA binding protein 1)
- WDR46 (WD repeat domain 46)
- ZFP42 (ZFP42 zinc finger protein)
- ZNF492 (zinc finger protein 492)
- ZNF534 (zinc finger protein 534)
- ZNF676 (zinc finger protein 676)
- ZNF716 (zinc finger protein 716)
- ZNF723 (zinc finger protein 723)
- ZNF99 (zinc finger protein 99)
- ZSCAN10 (zinc finger and SCAN domain containing 10)
- ZYG11A (zyg-11 family member A, cell cycle regulator)
